GO term: inner ear receptor cell development
Species: Bos taurus
Database: Gene Ontology annotations
Description: The process whose specific outcome is the progression of an inner ear receptor cell over time, from its formation to the mature structure. Cell development does not include the steps involved in committing a cell to a specific fate.
Identifier: GO:0060119
Synonyms: inner ear hair cell development
Parent terms: is a neuron development; part of inner ear receptor cell differentiation
Child terms with annotated genes: auditory receptor cell development (8); vestibular receptor cell development (2); inner ear receptor cell stereocilium organization (9)
Aspect: biological process
Evidence codes: IEA electronic annotation

Genes annotated directly (2):
- ATP8B1 (ATPase phospholipid transporting 8B1): involved in, IEA
- GRXCR1 (glutaredoxin and cysteine rich domain containing 1): involved in, IEA

Further genes annotated to more specific terms (11):
IFT88, KCNQ1, MYO3B, PAFAH1B1, PLS1, SLC4A7, SOD1, TPRN, TSKU, USH1C, WHRN
